Organism: Drosophila melanogaster
Source: Alliance of Genome Resources disease annotations
Evidence codes: IEA electronic annotation

Associated genes (1):
- Tmem63 (Transmembrane protein 63): implicated via orthology, IEA based on TMEM63C (Hsa)

Disease: hereditary spastic paraplegia 87
A hereditary spastic paraplegia characterized by infantile or early childhood onset of lower limb spasticity that has material basis in homozygous or compound heterozygous mutation in the TMEM63C gene on chromosome 14q24.3.
Identifier: DOID:0070456
Synonyms: autosomal recessive spastic paraplegia 87; SPG87
Parent terms: is a autosomal recessive disease; is a hereditary spastic paraplegia
